Gene set: H3K4me1_CH12.LX_mm9_2 (part 1 of 3)
Species: Mus musculus (genes given as human orthologs)
Database: Harmonizome dataset ENCODE Histone Modification Site Profiles
Set type: histone modification site profile
Association: gene-histone modification site profile associations by modification of histone near gene in cell line
Measurement: histone DNA-binding by ChIP-seq

Genes (8413):
A3GALT2 A4GALT AAAS AACS AAMDC AANAT AAR2 AARS1 AARS2 AARSD1 AASDH AASDHPPT AATF ABCA1 ABCA17P ABCA3 ABCA4 ABCA5 ABCA6 ABCA7 ABCA8 ABCA9 ABCB1 ABCB10 ABCB4
ABCB6 ABCB8 ABCB9 ABCC10 ABCC4 ABCC5 ABCC6 ABCD3 ABCF1 ABCF2 ABCF3 ABCG2 ABHD1 ABHD10 ABHD11 ABHD12 ABHD12B ABHD14A ABHD14B ABHD15 ABHD16B ABHD18 ABHD3 ABHD4 ABHD5
ABHD6 ABHD8 ABI1 ABI2 ABL1 ABL2 ABLIM2 ABLIM3 ABRA ABRACL ABTB1 ABTB2 ABTB3 ACAA1 ACAA2 ACAD10 ACAD11 ACADS ACADSB ACADVL ACAP1 ACAT1 ACAT2 ACBD3 ACBD6
ACBD7 ACCS ACCSL ACD ACE ACER2 ACER3 ACHE ACKR2 ACKR4 ACLY ACO1 ACOD1 ACOT1 ACOT13 ACOT2 ACOT7 ACOT8 ACOT9 ACOX3 ACP1 ACP2 ACP3 ACP6 ACSBG1
ACSBG2 ACSF3 ACSL1 ACSL3 ACSL5 ACSM1 ACSM5 ACSS1 ACSS2 ACTA2 ACTBL2 ACTG2 ACTL6A ACTN1 ACTN3 ACTN4 ACTR1B ACTR3B ACTR6 ACTR8 ACTRT3 ACVR1B ACVR2A ACVR2B ACY1
ACY3 ACYP1 ADAM11 ADAM15 ADAM19 ADAM1A ADAM1B ADAM2 ADAM3A ADAMTS10 ADAMTS13 ADAMTS16 ADAMTS4 ADAMTS6 ADAMTS7 ADAMTSL2 ADAMTSL5 ADAP1 ADARB1 ADAT2 ADAT3 ADCK1 ADCK2 ADD1 ADD3
ADGRB2 ADGRE1 ADH5 ADHFE1 ADI1 ADIPOQ ADIPOR1 ADISSP ADM ADM2 ADNP ADNP2 ADORA2B ADORA3 ADPGK ADPRS ADRM1 ADTRP AEN AFAP1 AFAP1L1 AFDN AFF3 AFF4 AFG1L
AFG2B AFG3L1P AFG3L2 AGA AGAP2 AGAP3 AGBL3 AGBL5 AGER AGFG1 AGFG2 AGK AGL AGMO AGO1 AGO2 AGO3 AGO4 AGPAT2 AGPAT3 AGPAT4 AGPAT5 AGRN AGRP AGTPBP1
AGTRAP AHCTF1 AHCY AHSA2P AHSG AIFM1 AIFM2 AIFM3 AIG1 AIM2 AIPL1 AIRE AIRIM AIRN AJM1 AJUBA AK1 AK2 AK3 AK4 AK7 AK8 AKAIN1 AKAP1 AKAP10
AKAP11 AKAP13 AKAP14 AKAP19 AKAP3 AKAP7 AKAP8L AKIP1 AKIRIN1 AKNAD1 AKR1A1 AKR1B1 AKR1B10 AKR7A2 AKT1 AKTIP ALAD ALAS1 ALCAM ALDH16A1 ALDH1A1 ALDH1A2 ALDH1B1 ALDH3A1 ALDH3A2
ALDH4A1 ALDH5A1 ALDH6A1 ALDH8A1 ALDOA ALDOC ALG1 ALG10B ALG11 ALG12 ALG13 ALG14 ALG8 ALG9 ALKBH2 ALKBH3 ALKBH4 ALKBH5 ALKBH6 ALKBH7 ALOX12P2 ALOX15 ALOX15B ALOX5 ALOX5AP
ALOXE3 ALPI ALPK1 ALPL ALS2 AMBRA1 AMDHD1 AMER3 AMFR AMIGO1 AMIGO3 AMMECR1L AMN AMN1 AMPH AMT AMZ2 ANAPC1 ANAPC15 ANAPC16 ANAPC2 ANAPC4 ANAPC5 ANAPC7 ANGEL1
ANGPT1 ANGPT2 ANGPT4 ANGPTL2 ANGPTL4 ANGPTL6 ANK2 ANKFY1 ANKH ANKK1 ANKLE1 ANKLE2 ANKRA2 ANKRD10 ANKRD12 ANKRD13B ANKRD13C ANKRD13D ANKRD17 ANKRD2 ANKRD22 ANKRD24 ANKRD26 ANKRD27 ANKRD28
ANKRD29 ANKRD34C ANKRD37 ANKRD39 ANKRD42 ANKRD44 ANKRD46 ANKRD52 ANKRD54 ANKRD55 ANKRD6 ANKRD9 ANKS1A ANKUB1 ANKZF1 ANLN ANO10 ANO6 ANO8 ANP32B ANP32E ANTKMT ANTXR1 ANXA1 ANXA11
ANXA4 ANXA5 ANXA7 ANXA8 AOAH AOX1 AP1AR AP1G1 AP1G2 AP1M2 AP1S1 AP2A1 AP2B1 AP2M1 AP2S1 AP3B1 AP3D1 AP3M2 AP3S1 AP3S2 AP4E1 AP5B1 AP5S1 AP5Z1 APAF1
APBA1 APBA3 APBB1 APBB1IP APC APC2 APCS APEH APEX1 APH1A APH1B API5 APLF APLP2 APMAP APOA1 APOA2 APOBEC1 APOBEC4 APOBR APOD APOLD1 APOO APP APPBP2
APPL2 APRT APTX AQP11 AQP3 AQP4 AQP6 AQP8 ARAF ARAP2 ARAP3 ARB2A ARCN1 AREL1 ARF1 ARF3 ARF4 ARF5 ARF6 ARFGAP1 ARFGAP2 ARFGAP3 ARFGEF1 ARFIP1 ARFIP2
ARG1 ARG2 ARGLU1 ARHGAP1 ARHGAP10 ARHGAP11A ARHGAP15 ARHGAP17 ARHGAP18 ARHGAP19 ARHGAP20 ARHGAP22 ARHGAP23 ARHGAP24 ARHGAP26 ARHGAP33 ARHGAP35 ARHGAP39 ARHGAP4 ARHGAP45 ARHGAP8 ARHGAP9 ARHGDIA ARHGDIG ARHGEF11
ARHGEF15 ARHGEF17 ARHGEF2 ARHGEF25 ARHGEF28 ARHGEF3 ARHGEF33 ARHGEF37 ARHGEF39 ARHGEF4 ARHGEF40 ARHGEF5 ARHGEF6 ARID1A ARID3C ARIH1 ARIH2 ARK2N ARL10 ARL11 ARL13B ARL14EP ARL16 ARL2 ARL2BP
ARL3 ARL4D ARL5B ARL6IP4 ARMC1 ARMC10 ARMC12 ARMC2 ARMC5 ARMC6 ARMC8 ARMC9 ARMCX5 ARMCX6 ARMH3 ARPC1B ARPC2 ARPC4 ARPC5 ARPC5L ARPP19 ARRB2 ARRDC1 ARRDC2 ARRDC5
ARSA ARSB ARSK ART1 ART5 ARTN ARV1 AS3MT ASAH1 ASAP1 ASAP2 ASAP3 ASB1 ASB13 ASB16 ASB3 ASB4 ASB6 ASB7 ASCC2 ASCL2 ASCL3 ASCL4 ASF1A ASF1B
ASGR1 ASGR2 ASH1L ASL ASPA ASPDH ASPM ASPRV1 ASPSCR1 ASRGL1 ASS1 ASTE1 ASTL ATAD2 ATAD2B ATAD3A ATAT1 ATCAY ATF1 ATF6 ATF6B ATF7 ATF7IP ATF7IP2 ATG10
ATG101 ATG12 ATG14 ATG16L2 ATG2A ATG2B ATG4D ATG5 ATG7 ATG9A ATG9B ATL1 ATL2 ATL3 ATN1 ATOSA ATOSB ATOX1 ATP10D ATP13A1 ATP13A2 ATP13A3 ATP13A4 ATP1A1 ATP1A4
ATP1B1 ATP1B2 ATP1B3 ATP23 ATP2A2 ATP2B4 ATP2C1 ATP4A ATP5F1A ATP5F1B ATP5F1E ATP5IF1 ATP5MC1 ATP5MC2 ATP5MC3 ATP5ME ATP5MF ATP5MG ATP5MJ ATP5PO ATP6V0A1 ATP6V0A2 ATP6V0B ATP6V0D1 ATP6V0E1
ATP6V0E2 ATP6V1B2 ATP6V1C1 ATP6V1G1 ATP6V1G2 ATP7B ATP8A1 ATP8B3 ATP8B4 ATPAF1 ATPSCKMT ATR ATRAID ATRIP ATRN ATRNL1 ATXN10 ATXN2 ATXN2L ATXN3 ATXN7 ATXN7L2 AUH AURKAIP1 AURKB
AVEN AVPI1 AVPR1B AXIN1 AXIN2 AZIN1 AZIN2 B2M B3GALNT2 B3GALT2 B3GALT4 B3GALT5 B3GALT6 B3GAT3 B3GLCT B3GNT1 B3GNT3 B3GNT5 B3GNT8 B3GNT9 B4GALNT1 B4GALNT4 B4GALT6 B4GALT7 B9D1
BABAM1 BABAM2 BACC1 BACE2 BACH1 BAD BAG1 BAG2 BAG6 BAK1 BANK1 BARD1 BARHL1 BATF BAX BAZ1B BBLN BBOF1 BBS1 BBS10 BBS12 BBS2 BBS4 BBS5 BBS7
BBS9 BBX BCAM BCAP29 BCAR3 BCAS2 BCAS3 BCAT1 BCCIP BCDIN3D BCKDHA BCKDK BCL2 BCL2L1 BCL2L11 BCL2L13 BCL6B BCL7A BCL7B BCL7C BCL9 BCLAF1 BCO2 BCOR BCORL1
BCS1L BDH2 BDKRB2 BDP1 BECN1 BEGAIN BET1 BEX3 BGLAP BHLHA15 BHLHE41 BICD2 BICDL1 BICDL2 BICRAL BIN1 BIRC3 BIRC5 BIVM BKGD BLK BLMH BLOC1S1 BLOC1S2 BLOC1S4
BLOC1S5 BLOC1S6 BLTP3B BLVRA BLVRB BLZF1 BMAL2 BMI1 BMP1 BMP8B BMPR1A BMPR2 BMS1 BMX BNIP1 BNIP2 BNIP3 BNIP3L BNIPL BOLA1 BOLA3 BORCS6 BPGM BPHL BPNT1
BPTF BRAF BRAP BRAT1 BRCA2 BRD1 BRD3 BRD4 BRD7 BRF1 BRF2 BRI3BP BRICD5 BRINP2 BRK1 BRME1 BRMS1 BRMS1L BRPF1 BRPF3 BSCL2 BSDC1 BSND BST2 BTAF1
BTBD10 BTBD16 BTBD17 BTBD18 BTBD19 BTBD6 BTBD7 BTBD8 BTBD9 BTC BTD BTF3 BTG2 BTG3 BTN1A1 BTN2A2 BTNL10P BTNL2 BTRC BUB1 BUB1B BUB3 BUD13 BUD23 BZW1
C10orf88 C11orf24 C11orf42 C11orf58 C11orf65 C11orf71 C11orf86 C11orf91 C11orf97 C12orf42 C12orf56 C12orf60 C12orf71 C14orf93 C15orf40 C15orf61 C15orf62 C16orf46 C16orf54 C16orf78 C16orf86 C16orf90 C16orf96 C17orf100 C17orf107
C17orf75 C17orf78 C18ORF21 C18orf32 C19orf12 C19orf38 C19orf44 C19orf47 C19orf53 C19orf67 C19orf81 C1D C1GALT1 C1GALT1C1 C1orf116 C1orf146 C1orf159 C1orf174 C1orf198 C1orf21 C1orf216 C1orf35 C1orf50 C1orf53 C1orf54
C1QB C1QBP C1QL2 C1QL4 C1QTNF12 C1QTNF2 C1QTNF6 C1R C1RL C1S C2 C20orf173 C21orf91 C22orf23 C2CD2 C2CD2L C2CD3 C2CD4C C2CD5 C2orf68 C2orf69 C2orf81 C3AR1 C3orf18 C3orf38
C3orf70 C4orf17 C4orf33 C4orf46 C5AR1 C5AR2 C5orf15 C5orf22 C5orf24 C5orf34 C5orf52 C5orf63 C6orf118 C6orf120 C6orf136 C6orf47 C6orf62 C6orf89 C7 C8G C8orf33 C8orf58 C8orf82 C9orf152 C9orf40
C9orf78 CA11 CA12 CA13 CA14 CAB39 CABCOCO1 CABLES2 CABP1 CABP2 CABP4 CABYR CACFD1 CACNA1E CACNA1G CACNB1 CACNB2 CACNB3 CACNB4 CACNG8 CACUL1 CACYBP CAD CADM3 CADM4
CAGE1 CALCOCO1 CALCRL CALD1 CALHM1 CALHM5 CALHM6 CALM1 CALM2 CALM3 CALML5 CALR CALR3 CALU CALY CAMK1G CAMK2D CAMK2N1 CAMK2N2 CAMK4 CAMKK2 CAMKMT CAMLG CAMSAP1 CAMSAP2
CAMSAP3 CAMTA1 CAMTA2 CAND1 CAND2 CAP1 CAPG CAPN10 CAPN12 CAPN15 CAPN2 CAPN3 CAPN5 CAPN7 CAPN8 CAPNS1 CAPRIN2 CAPS2 CAPSL CAPZA1 CARD14 CARD19 CARD6 CARF CARM1
CARMIL1 CARMIL3 CARNMT1 CARS1 CARS2 CASD1 CASKIN1 CASP2 CASP3 CASP7 CASP8 CASP9 CASQ1 CAST CATSPER2 CATSPERD CATSPERG CATSPERH CATSPERZ CAV2 CBARP CBFA2T2 CBFB CBLB CBLL1
CBR3 CBR4 CBS CBX1 CBX6 CBX7 CBX8 CBY1 CC2D1A CC2D1B CCAR1 CCAR2 CCBE1 CCDC107 CCDC110 CCDC112 CCDC116 CCDC117 CCDC12 CCDC124 CCDC134 CCDC136 CCDC138 CCDC14 CCDC142
CCDC146 CCDC15 CCDC150 CCDC157 CCDC167 CCDC17 CCDC170 CCDC171 CCDC174 CCDC18 CCDC180 CCDC184 CCDC190 CCDC191 CCDC22 CCDC25 CCDC28A CCDC28B CCDC30 CCDC32 CCDC34 CCDC39 CCDC40 CCDC42 CCDC43
CCDC51 CCDC57 CCDC61 CCDC62 CCDC63 CCDC66 CCDC71 CCDC71L CCDC74A CCDC78 CCDC80 CCDC83 CCDC85B CCDC85C CCDC86 CCDC87 CCDC91 CCDC92 CCDC93 CCDC97 CCER2 CCKAR CCL17 CCL2 CCL20
CCL3 CCL4 CCL8 CCN1 CCN3 CCN4 CCNB1 CCNB2 CCNC CCND1 CCNDBP1 CCNE1 CCNF CCNH CCNI CCNJ CCNL1 CCNL2 CCNO CCNQP1 CCNT2 CCNY CCNYL1 CCP110 CCPG1
CCR2 CCR4 CCR5 CCR9 CCRL2 CCS CCSAP CCSER2 CCT4 CCT6A CCT6B CCT7 CCZ1 CD101 CD151 CD1D CD200 CD200R1 CD22 CD244 CD27 CD276 CD28 CD2BP2 CD300C
CD300LB CD300LD CD300LG CD320 CD33 CD37 CD38 CD3D CD3E CD3G CD40 CD53 CD55 CD59 CD6 CD68 CD69 CD72 CD74 CD81 CD84 CD8A CD8B CD96 CDADC1
CDC14A CDC16 CDC20 CDC23 CDC25C CDC34 CDC37L1 CDC40 CDC42 CDC42BPA CDC42BPB CDC42EP2 CDC42EP3 CDC42EP4 CDC42EP5 CDC42SE2 CDC50A CDC5L CDC6 CDC7 CDCA5 CDCA7 CDCA7L CDCA8 CDH15
CDH16 CDH23 CDH24 CDH5 CDH6 CDHR2 CDHR5 CDIN1 CDIP1 CDIPT CDK10 CDK11B CDK13 CDK14 CDK16 CDK17 CDK18 CDK19 CDK2 CDK2AP2 CDK4 CDK5 CDK5RAP2 CDK5RAP3 CDK7
CDK8 CDKL1 CDKL2 CDKL3 CDKN1A CDKN1B CDKN2AIP CDKN2C CDKN2D CDKN3 CDPF1 CDR2 CDRT4 CDS2 CDSN CDV3 CDYL2 CEACAM1 CEACAM16 CEACAM20 CEBPD CEBPE CEBPG CEBPZ CECR2
CELA1 CELF1 CELF5 CELF6 CEMIP2 CENATAC CENPA CENPB CENPC CENPE CENPF CENPH CENPK CENPL CENPM CENPN CENPO CENPP CENPQ CENPS CENPT CENPU CENPV CEP104 CEP112
CEP128 CEP131 CEP135 CEP15 CEP152 CEP162 CEP170B CEP19 CEP192 CEP20 CEP250 CEP295 CEP350 CEP41 CEP44 CEP55 CEP68 CEP70 CEP72 CEP76 CEP85 CEP85L CEP97 CERCAM CERS3
CERS4 CERS5 CES2 CETN1 CETN3 CFAP100 CFAP119 CFAP126 CFAP144P1 CFAP157 CFAP161 CFAP184 CFAP206 CFAP210 CFAP276 CFAP298 CFAP299 CFAP36 CFAP410 CFAP43 CFAP44 CFAP52 CFAP53 CFAP58 CFAP68
CFAP69 CFAP91 CFAP96 CFDP1 CFI CFL1 CFL2 CFP CGN CGRRF1 CHAC1 CHAC2 CHAD CHADL CHAF1B CHAMP1 CHCHD1 CHCHD3 CHCHD5 CHCHD6 CHCHD7 CHCT1 CHD1L CHD3 CHD4
CHD6 CHD9 CHEK1 CHEK2 CHERP CHFR CHGB CHID1 CHIT1 CHKA CHKB CHLSN CHMP1A CHMP1B CHMP2A CHMP2B CHMP3 CHMP4B CHMP5 CHMP6 CHMP7 CHP1 CHPF CHPF2 CHRAC1
CHRM4 CHRNA10 CHRNA3 CHRNB4 CHRND CHST10 CHST11 CHST15 CHST4 CHSY1 CHTF18 CHTOP CHUK CHURC1 CIAO1 CIAO2B CIAO3 CIAPIN1 CIB1 CIB3 CIBAR1 CIBAR2 CIDEA CIDEB CILP2
CIMAP3 CIMIP6 CINP CIPC CIROZ CIRSR CISD1 CISD3 CISH CITED1 CIZ1 CKAP2 CKAP2L CKLF CKM CKMT2 CKS1B CKS2 CLASP2 CLBA1 CLCA2 CLCA3P CLCA4 CLCC1 CLCF1
CLCN2 CLCN4 CLCNKB CLDN23 CLDN25 CLDN4 CLDN9 CLEC10A CLEC11A CLEC12A CLEC16A CLEC1A CLEC2D CLEC2L CLEC3B CLEC4A CLEC5A CLEC7A CLGN CLHC1 CLIC1 CLIC4 CLIC5 CLIP1 CLIP4
CLK1 CLK2 CLK3 CLK4 CLMB CLN3 CLN5 CLN6 CLOCK CLPB CLPTM1L CLPX CLSPN CLSTN1 CLTA CLTB CLTC CLU CLUH CLYBL CMBL CMC1 CMC2 CMIP CMPK1
CMPK2 CMSS1 CMTM3 CMTM4 CMTM6 CMTM7 CMTM8 CMTR2 CNBP CNDP2 CNEP1R1 CNGB3 CNIH1 CNIH2 CNKSR1 CNKSR3 CNMD CNN2 CNN3 CNNM3 CNOT1 CNOT11 CNOT12 CNOT2 CNOT3
CNOT4 CNOT7 CNPPD1 CNPY1 CNPY2 CNPY3 CNPY4 CNRIP1 CNTD1 CNTN2 COA3 COA4 COA6 COA7 COASY COBLL1 COG1 COG2 COG5 COG6 COG7 COL11A2 COL12A1 COL14A1 COL17A1
COL18A1 COL1A1 COL27A1 COL9A2 COMMD1 COMMD10 COMMD2 COMMD3 COMMD4 COMMD5 COMMD7 COMMD8 COMMD9 COMP COMTD1 COPA COPB1 COPB2 COPG1 COPG2 COPRS COPS2 COPS4 COPS5 COPS6
COPS7B COPS8 COPS9 COPZ1 COPZ2 COQ10A COQ10B COQ2 COQ3 COQ4 COQ5 COQ6 COQ7 COQ8B COQ9 CORO1C CORO2B COTL1 COX11 COX14 COX15 COX16 COX17 COX18 COX19
COX5B COX6A1 COX6A2 COX6C COX7A1 COX7A2 COX7A2L COX8A COXFA4 COXFA4L2 COXFA4L3 CPAP CPEB3 CPED1 CPLANE1 CPLANE2 CPLX3 CPM CPNE2 CPNE3 CPNE5 CPOX CPPED1 CPQ CPSF3
CPSF4 CPSF6 CPT1A CPT1C CPT2 CPTP CR2 CRADD CRAT CRB1 CRB3 CRBN CRCP CREB3 CREB3L1 CREB3L2 CREB3L4 CREB5 CREBBP CREBL2 CREBRF CREG1 CREG2 CRELD1 CRELD2
CRH CRHBP CRIM1 CRIPT CRK CRKL CRLF1 CRLF3 CRLS1 CRNKL1 CROCC CRPPA CRTC1 CRTC3 CRY1 CRY2 CRYBG2 CRYGD CRYGN CRYL1 CRYZ CS CSDC2 CSE1L CSF1
CSF2 CSF2RA CSF3 CSGALNACT1 CSGALNACT2 CSN3 CSNK1A1 CSNK1E CSNK1G1 CSNK2A2 CSPP1 CSRP1 CST6 CST7 CSTA CSTF2 CSTF3 CSTPP1 CTBP1 CTBS CTC1 CTDP1 CTDSP2 CTDSPL2 CTH
CTHRC1 CTNNAL1 CTNNB1 CTNNBIP1 CTNNBL1 CTNS CTPS1 CTR9 CTRL CTSB CTSC CTSD CTSE CTSH CTSL CTSS CTSW CTTNBP2NL CTU1 CUBN CUEDC2 CUL1 CUL4A CUL5 CUL7
CUTA CUTC CUX1 CWC15 CWC27 CX3CL1 CX3CR1 CXCL11 CXCL3 CXCL5 CXCR2 CXCR5 CXCR6 CXorf38 CXXC1 CXXC4 CXXC5 CYB561 CYB561D1 CYB561D2 CYB5A CYB5B CYB5D1 CYB5R1 CYB5R2
CYB5R3 CYB5R4 CYB5R5 CYBC1 CYC1 CYCS CYFIP1 CYFIP2 CYP1B1 CYP20A1 CYP27A1 CYP27B1 CYP2G1P CYP2U1 CYP2W1 CYP46A1 CYP4F11 CYP4F12 CYP4F2 CYP4F3 CYP51A1 CYREN CYRIA CYRIB CYSRT1
CYSTM1 CYTH2 CYTH3 CYTH4 CYTIP CZIB D2HGDH DAAM1 DAB2 DACT2 DACT3 DAD1 DAG1 DAGLA DAGLB DAND5 DAO DAP DAPK2 DAPK3 DAPP1 DARS1 DARS2 DAXX DAZAP1
DBH DBN1 DBNDD1 DBNL DBP DBR1 DBT DCAF1 DCAF10 DCAF12 DCAF15 DCAF17 DCAF4 DCAF5 DCAF7 DCAF8 DCAKD DCBLD1 DCBLD2 DCDC2C DCK DCLRE1C DCP1A DCP1B DCP2
DCPS DCTN1 DCTN2 DCTN3 DCTN4 DCTN5 DCTN6 DCTPP1 DCUN1D2 DCUN1D3 DCXR DDA1 DDAH2 DDB2 DDHD1 DDHD2 DDI2 DDIT3 DDIT4 DDIT4L DDOST DDR1 DDRGK1 DDX1 DDX10
DDX17 DDX19B DDX20 DDX21 DDX23 DDX24 DDX25 DDX27 DDX28 DDX39B DDX41 DDX46 DDX47 DDX49 DDX50 DDX51 DDX52 DDX54 DDX55 DDX56 DDX60 DECR1 DECR2 DEDD2 DEF6
DEF8 DEFB4A DEGS1 DEK DELE1 DENND10 DENND1A DENND1B DENND1C DENND2A DENND2B DENND2C DENND2D DENND5A DENND5B DENND6A DENND6B DENR DEPDC1 DEPDC1B DEPTOR DERA DESI1 DESI2 DET1
DEXI DFFA DFFB DGAT1 DGAT2 DGCR2 DGCR6 DGKA DGKE DGKG DGKQ DGKZ DGLUCY DGUOK DHCR24 DHCR7 DHDDS DHDH DHODH DHPS DHRS1 DHRS11 DHRS13 DHRS4 DHRS7
DHRS7B DHRS9 DHX15 DHX16 DHX29 DHX30 DHX32 DHX33 DHX34 DHX35 DHX37 DHX38 DHX40 DHX58 DHX8 DIABLO DIAPH3 DICER1 DIO1 DIO2 DIP2A DIP2B DIS3L DIS3L2 DISP2
DIXDC1 DKK3 DKK4 DKKL1 DLAT DLEC1 DLG1 DLG2 DLG4 DLGAP3 DLGAP5 DLK2 DLL1 DLL3 DLL4 DLST DLX4 DMAC1 DMAC2 DMAC2L DMAP1 DMP1 DMPK DMRT1 DMTF1
DMTN DMXL1 DMXL2 DNA2 DNAAF1 DNAAF19 DNAAF2 DNAAF5 DNAAF6 DNAAF9 DNAH1 DNAH2 DNAI1 DNAI2 DNAI4 DNAI7 DNAJA1 DNAJB1 DNAJB12 DNAJB14 DNAJB2 DNAJB5 DNAJB6 DNAJB7 DNAJB9
DNAJC10 DNAJC12 DNAJC13 DNAJC14 DNAJC15 DNAJC16 DNAJC17 DNAJC18 DNAJC19 DNAJC21 DNAJC22 DNAJC25 DNAJC27 DNAJC3 DNAJC30 DNAJC4 DNAJC5 DNAJC5B DNAJC7 DNAJC8 DNAJC9 DNAL1 DNAL4 DNALI1 DNASE1L1
DNASE2 DNASE2B DND1 DNLZ DNM1 DNM1L DNM2 DNM3OS DNMBP DNMT1 DNMT3A DNMT3B DNPEP DNPH1 DNTTIP1 DNTTIP2 DOC2B DOCK4 DOCK6 DOCK9 DOHH DOK2 DOK3 DOK4 DOLK
DOLPP1 DOP1A DOP1B DORIP1 DPAGT1 DPCD DPEP2 DPF3 DPH2 DPH3 DPH7 DPM2 DPM3 DPP3 DPP7 DPP8 DPP9 DPPA3 DPY19L3 DPY19L4 DQX1 DR1 DRAP1 DRC10 DRC11
DRC2 DRC3 DRC4 DRC9 DRD5 DRG1 DRG2 DROSHA DSCAM DSCC1 DSCR8 DSG2 DSN1 DSTN DSTYK DTD1 DTD2 DTHD1 DTNA DTNB DTNBP1 DTWD1 DTWD2 DTX3 DTX3L
DTX4 DTYMK DUS1L DUS2 DUS3L DUSP12 DUSP13B DUSP14 DUSP15 DUSP16 DUSP18 DUSP28 DUSP29 DUSP3 DUSP5 DUSP6 DUSP7 DUSP8 DUT DVL1 DVL2 DVL3 DXO DYDC1 DYM
DYNC1H1 DYNC1LI1 DYNC2H1 DYNC2I1 DYNC2I2 DYNC2LI1 DYNLL1 DYNLRB1 DYNLRB2 DYNLT1 DYNLT2 DYNLT2B DYNLT4 DYNLT5 DYRK2 DYSF DZANK1 E2F1 E2F3 E2F7 E2F8 E4F1 EAPP EBF4 EBPL
ECD ECE1 ECH1 ECHDC1 ECHDC2 ECHDC3 ECHS1 ECI1 ECI2 ECM1 ECSIT ECT2 ECT2L EDARADD EDC3 EDEM2 EDEM3 EDF1 EDN1 EDN3 EDNRB EDRF1 EED EEF1AKMT1 EEF1AKMT2
EEF1AKMT3 EEF1G EEF2 EEF2KMT EEFSEC EEIG1 EEIG2 EFCAB12 EFCAB3 EFCAB5 EFCAB7 EFHD1 EFHD2 EFNA1 EFNA4 EFR3A EFR3B EFTUD2 EGFL7 EGLN1 EGLN3 EGR1 EGR2 EHBP1 EHD2
EHD3 EHD4 EHF EHHADH EHMT1 EID2B EIF1 EIF1AX EIF1B EIF2AK1 EIF2AK2 EIF2AK4 EIF2B2 EIF2B3 EIF2D EIF2S2 EIF3A EIF3C EIF3D EIF3E EIF3J EIF3M EIF4A3 EIF4E EIF4E3
EIF4EBP1 EIF4G1 EIF4G3 EIF4H EIF5A EIF6 EIPR1 ELAC1 ELAC2 ELAPOR1 ELAPOR2 ELF2 ELF4 ELF5 ELK1 ELK3 ELL2 ELL3 ELMO1 ELMO2 ELMOD2 ELMOD3 ELOB ELOC ELOF1
ELOVL1 ELOVL6 ELP1 ELP3 ELP4 EMC1 EMC10 EMC2 EMC3 EMC4 EMC6 EMC7 EMC9 EMCN EMD EME1 EML2 EML3 EML4 EML6 EMP1 EMP3 ENAM ENC1 ENDOD1
ENDOV ENGASE ENHO ENKD1 ENO1 ENO2 ENO3 ENO4 ENPP1 ENPP2 ENPP3 ENPP4 ENSA ENTPD3 ENTPD4 ENTPD5 ENTPD6 ENTPD7 ENTR1 EOGT EPAS1 EPB41 EPB41L5 EPCAM EPHA4
EPHB4 EPHX1 EPOP EPOR EPPK1 EPRS1 EPS15 EPS15L1 EPS8L1 EPS8L3 EPSTI1 EPX ERAL1 ERAP1 ERBB2 ERBB3 ERC1 ERCC1 ERCC3 ERCC4 ERCC5 ERCC6 ERCC8 ERF ERFE
ERG ERGIC1 ERGIC3 ERI2 ERI3 ERICH1 ERLEC1 ERLIN1 ERLIN2 ERLN ERMARD ERMP1 ERN1 ERP27 ERP44 ERVFRD-1 ESCO1 ESCO2 ESD ESF1 ESPNL ESR1 ESRP1 ESS2 ESYT1
ESYT2 ESYT3 ETAA1 ETFB ETFBKMT ETFDH ETFRF1 ETNK1 ETNK2 ETNPPL ETS1 ETV1 ETV5 EVA1B EVI5L EVPL EXD1 EXD2 EXO5 EXOC2 EXOC3 EXOC3L4 EXOC4 EXOC6 EXOC6B
EXOC7 EXOC8 EXOG EXOSC1 EXOSC10 EXOSC2 EXOSC3 EXOSC4 EXOSC5 EXOSC9 EXT1 EXT2 EXTL1 EYA3 EZH1 F12 F13A1 F2 F2R F2RL2 F3 F8A1 FA2H FAAP100 FAAP20
FAAP24 FABP1 FABP5 FABP9 FADD FADS1 FADS6 FAF1 FAF2 FAH FAHD1 FAHD2A FAM107B FAM110A FAM114A1 FAM117A FAM117B FAM120B FAM124B FAM133B FAM135A FAM13A FAM13B FAM149B1 FAM151A
FAM151B FAM161B FAM162B FAM163A FAM167A FAM168A FAM168B FAM169BP FAM170A FAM170B FAM171A1 FAM171A2 FAM171B FAM174A FAM178B FAM181A FAM185A FAM187A FAM187B FAM193A FAM193B FAM199X FAM204A FAM20A FAM20B
FAM20C FAM216A FAM219A FAM219B FAM220A FAM221B FAM222A FAM222B FAM227A FAM229B FAM234A FAM241A FAM241B FAM32A FAM3A FAM3B FAM3D FAM50A FAM50B FAM53A FAM53C FAM76A FAM81A FAM89B FAM8A1
FAM91A1 FAN1 FANCA FANCB FANCC FANCD2 FANCE FANCF FANCG FANCL FANK1 FARP1 FARP2 FARSB FASTK FASTKD1 FASTKD2 FASTKD5 FBF1 FBL FBLIM1 FBRS FBXL12 FBXL13 FBXL14
FBXL15 FBXL17 FBXL18 FBXL2 FBXL20 FBXL21P FBXL22 FBXL4 FBXL5 FBXL8 FBXL9P FBXO10 FBXO15 FBXO2 FBXO21 FBXO22 FBXO25 FBXO28 FBXO3 FBXO30 FBXO31 FBXO32 FBXO33 FBXO36 FBXO38
FBXO4 FBXO43 FBXO44 FBXO46 FBXO5 FBXO6 FBXO7 FBXW10 FBXW2 FBXW4 FBXW5 FBXW8 FBXW9 FCER1A FCER2 FCF1 FCGR1A FCGR2A FCGR2B FCHO1 FCHSD1 FCMR FCRL1 FCRL5 FCRLA
FCSK FDFT1 FDPS FDX1 FDX2 FDXACB1 FECH FEM1A FEN1 FER FERMT1 FERMT3 FERRY3 FES FETUB FEZ2 FGD3 FGD6 FGF19 FGF9 FGFBP3 FGFR3 FGFRL1 FGGY FGL2
FGR FHDC1 FHIT FHL3 FHOD1 FIBP FICD FILIP1L FIMP1 FIP1L1 FIRRM FIS1 FITM1 FITM2 FIZ1 FJX1 FKBP14 FKBP1A FKBP1B FKBP2 FKBP4 FKBP5 FKBP7 FKBPL FKRP
FLACC1 FLAD1 FLI1 FLII FLNA FLNB FLNC FLOT1 FLOT2 FLT3 FLT3LG FLT4 FLVCR1 FMC1 FMN2 FMNL1 FMNL2 FMNL3 FMO4 FMO5 FN1 FN3KRP FNBP1L FNBP4 FNDC10
FNDC11 FNDC3A FNDC5 FNDC8 FNIP1 FNIP2 FNTB FOS FOSB FOSL1 FOXA3 FOXD2 FOXE3 FOXH1 FOXI1 FOXJ1 FOXJ2 FOXJ3 FOXK1 FOXK2 FOXO1 FOXO3 FOXP2 FOXRED1 FPGS
FPGT FRA10AC1 FRAS1 FRAT1 FREY1 FRG1 FRMD5 FRMD6 FRMPD3 FRRS1 FRS2 FRS3 FRYL FSCN1 FTO FTSJ1 FUBP3 FUCA2 FURIN FUS FUT1 FUT2BP FUT7 FXR2 FXYD2
FXYD4 FXYD7 FYN FYRD1 FZD2 FZD4 FZD5 FZD7 FZR1 G0S2 G3BP1 G3BP2 G6PD GAA GAB2 GABARAP GABARAPL1 GABARAPL2 GABBR1 GABPB2 GABRA3 GABRR2 GABRR3 GAD1 GADD45A
GADD45B GADD45G GADD45GIP1 GAK GAL3ST2 GAL3ST3 GALC GALE GALK2 GALNS GALNT1 GALNT11 GALNT14 GALNT2 GALNT6 GALNTL5 GALR3 GALT GAMT GANC GAPDHS GAPT GAPVD1 GAR1 GARIN4
GARIN5A GARS1 GAS2 GAS2L3 GAS7 GASK1A GASK1B GAST GATAD2A GATD1 GATM GBA1 GBF1 GBGT1 GBP2 GBP5 GBP6 GBP7 GCA GCAT GCC1 GCC2 GCDH GCFC2 GCG
GCGR GCH1 GCK GCLC GCLM GCM1 GCSAM GCSH GDAP2 GDE1 GDF11 GDF9 GDI2 GDPD1 GDPD2 GDPD5 GDPGP1 GEMIN2 GEMIN4 GET3 GET4 GFI1 GFI1B GFM1 GFOD1
GFOD2 GFRA1 GFUS GGA1 GGACT GGCT GGCX GGH GGN GGT5 GGT6 GGT7 GGTA1P GHR GID8 GIMAP1 GIMAP3P GIMAP6 GIMAP8 GIMD1 GIN1 GINM1 GINS2 GINS3 GINS4
GIPC1 GIPC3 GIPR GJA4 GJD3 GJE1 GK5 GKN2 GLB1 GLE1 GLG1 GLI1 GLIPR1 GLIPR2 GLIS1 GLIS2 GLMN GLMP GLO1 GLP1R GLP2R GLRX GLRX2 GLRX3 GLS
GLS2 GLT8D1 GLTP GLTPD2 GLUL GLYCAM1 GLYCTK GMCL1 GMDS GMEB1 GMEB2 GMFB GMFG GMIP GML GMNN GMPPA GMPPB GNA11 GNA12 GNA14 GNA15 GNAI2 GNAI3 GNAO1
GNAQ GNAT1 GNAZ GNB1L GNB2 GNE GNG10 GNG12 GNG13 GNG2 GNG3 GNG5 GNG7 GNGT1 GNL1 GNPDA1 GNPNAT1 GNPTAB GNPTG GNS GOLGA1 GOLGA3 GOLGA4 GOLGA5 GOLGA7
GOLGB1 GOLM1 GOLM2 GOLPH3 GOLPH3L GON4L GOPC GORASP1 GORASP2 GOSR1 GOT1 GOT1L1 GP5 GP9 GPAA1 GPAM GPAT2 GPAT3 GPATCH1 GPATCH11 GPATCH2 GPATCH2L GPATCH3 GPATCH4 GPATCH8
